Organism: Homo sapiens
Source: Harmonizome dataset HMDB Metabolites of Enzymes
Set type: metabolite
Association: protein-metabolite associations by manual literature curation
Measurement: association by literature curation

Genes (43):
B3GALT4, B3GALT5, B3GNT5, CD1A, CD1B, CD1C, CD1D, CD1E, CPTP, GBA2, GBGT1, GLTP, GLTPD2, GM2A, GPAA1, LBP, NEU3, NPC2, PIGA, PIGB, PIGC, PIGF, PIGG, PIGH, PIGK,
PIGL, PIGM, PIGN, PIGO, PIGP, PIGQ, PIGS, PIGT, PIGU, PIGV, PIGW, PIGX, PIGY, PIGZ, PLEKHA8, PLEKHA8P1, ST3GAL5, ST8SIA1

Gene list: Ganglioside GM1 (d18:0/22:1(13Z))
Link: http://www.hmdb.ca/metabolites/HMDB11883
